Arsenic trioxide
Homo sapiens, Harmonizome dataset HMDB Metabolites of Enzymes

Link: http://www.hmdb.ca/metabolites/HMDB15300
Set type: metabolite
Association: protein-metabolite associations by manual literature curation
Measurement: association by literature curation

Genes (12):
ABCB1, ABCC2, AKT1, CCND1, CYP1A1, CYP1B1, CYP3A4, IKBKB, JUN, MAPK1, MAPK3, TXNRD1
